# arylamine N-acetyltransferase activity

Organism: Pseudomonas aeruginosa PAO1
Source: Gene Ontology annotations
Aspect: molecular function
Evidence codes: IDA direct assay

Catalysis of the reaction: acetyl-CoA + an arylamine = CoA + an N-acetylarylamine.

Genes annotated directly (1):
- PA4827 (arylamine N-acetyltransferase): enables, IDA PMID:15447630

Identifier: GO:0004060
Parent terms: is a N-acetyltransferase activity
